BL2790 (PTEN)
Homo sapiens, Harmonizome dataset NURSA Protein Complexes

Set type: protein complex
Association: protein-protein complex associations by identification of protein in complex recovered using IP-MS
Measurement: protein complex by immuno-precipitation followed by mass spectrometry

Genes (436):
PSMB5 RUVBL1 CNOT1 SFPQ EIF4A1 DSG1 HSPA1L PCBP1 NUMB SMARCC2 UTP14A UHRF1 HSPA9 LMNA KIF11 LMNB2 SMAD3 HNRNPK LDLR PTEN ILF2 PGK1 HSP90B1 SET PRDX1
NUP153 CLPX RANGAP1 RPL11 ANXA2 SCAF4 IPO7 EIF4A2 GANAB DDB1 UBA1 PDXDC1 CNOT12 KIF5C CPT1A EEF1A1 NOLC1 TUBB3 RBM12 ATP5F1A DDX39A NDRG1 KIF5B SMC3 SRRM2
AURKB RPRD2 DDX56 CDC5L TUBB4B CKAP4 DDX21 EMSY INCENP ATP5F1B NUMA1 VASP ACTG2 SEPTIN6 HP1BP3 KANK2 PHGDH LGALS3 CLASP2 HSP90AB1 U2SURP ALPI NUP93 PRPH CAPG
CCAR1 RABGAP1L ANLN NUP205 HSPA2 CLASP1 DDX27 CLSPN IPO5 FLNB WDR5 ANXA5 MTCL3 PDIA4 NOL7 MTOR HSP90AA1 DDX3Y RAD50 BABAM1 RRP1B CDCA8 FUBP1 ASPSCR1 POLD1
ACAT1 XPO1 MYBBP1A NCOA6 USO1 RUVBL2 PSME3 HIF1AN DDX17 PRPF4 EMD TUFM ACTG1 PUM1 CCDC86 RRBP1 DNAJA1 DCD TUBB6 TRIP13 CEP170 H4C1 HNRNPC GATAD2A PSMB1
FASN MKI67 PON2 TUBB ATP5F1C KARS1 ZNF592 KPNB1 API5 MYH9 HDAC1 SNRNP200 HNRNPR MAD1L1 INTS1 NOL6 SLC25A6 ALDOA CCT7 ZMYND8 RPS8 KTN1 GAPDH ACTB SKIL
AIFM1 TUBA1C DNTTIP2 NOP56 PLOD1 VDAC1 YWHAG EIF4A3 DHX30 RFC5 ACTBL2 SFXN1 CHD4 MAP7 AHNAK CLTC ALDH18A1 RIF1 HNRNPUL2 MSH6 NES TMPO RFC2 PTBP1 NAT10
IARS1 CAPZA1 GATAD2B TPI1 RFC4 KIF20A TANK HNRNPU KPNA2 HSPD1 TLN1 UBAP2L SMAD2 CCT6A RXRB TRMT1L SPTAN1 PDCD11 ENO1 NUDC DMRTB1 QARS SMARCA5 LDHA SMC1A
ACTC1 H2BC13 SMAD9 FNDC11 AARS1 C1QBP CTNND1 PHB2 SLC25A5 ACTL6A SKI MBIP WRNIP1 MSH2 KIFC1 HDLBP TAF10 MCM3 SPACA7 YWHAE TUBB2A TBK1 RNF40 PLEC CCT5
CSE1L SF3B3 WAC GTF3C1 TFCP2 KIF22 SF3A1 HNRNPH1 H2AC12 XRCC6 PRPF8 DNM2 SEPTIN10 H2AC20 ATP1A1 SARNP CCT2 GTF3C4 EEF1G CCDC59 TOR1AIP1 P4HA1 SYNC NFATC2IP PSMC3IP
PUF60 TTK PFKP DDX5 PTBP3 RACGAP1 SLC25A3 DIAPH1 CAPZB HADHB RPS6 TPX2 SEPTIN9 CAP2 CALR MTA2 HRNR CHCHD3 HSPA8 UBA52 IGFBP3 RPL7 PRDX2 DDX52 RBBP4
TKT EBNA1BP2 LRPPRC RPN1 PATL1 POLR2A HNRNPA2B1 MATR3 SMARCA1 TBC1D4 IMMT CAPN1 HSPB1 MCM2 TARS1 RBP7 RAVER1 YEATS2 TUBA3E DDX46 ATAD2 TOP2A BAG3 PPP2R1A COPA
SNRPA1 SCAF8 RPL7A ANXA1 CAP1 ZNF687 GPI CCAR2 NACA FHOD1 MTCL1 DNAJC7 RAN HADHA FLNA C4A ISX HSPA4 HNRNPD FIP1L1 RNF20 SAR1A NUMBL NUSAP1 ATP2A2
RPS27A IQGAP1 RALY FLG2 MARS1 RBBP7 NUP107 HSD17B4 YBX1 HSPA6 RANBP2 HLA-B TRIM28 CCT4 RBM14 NUP210 EFTUD2 RPL13 TUBB7P KIF14 VCP HLTF KIF5A TARDBP DHX9
LRRC40 SLC25A13 TCP1 NUCLEOLIN PHB1 EIF4G1 CCT8 ZZZ3 UBP1 U2AF1 RBM28 MACROH2A1 ATL3 PARP1 TUBA1B INTS4 RBM25 HCFC1 BRCC3 UBR5 KLC2 LDHB BAG6 SEPTIN2 RBM39
LYZ SLC2A1 CEBPZ HSPA1A CPS1 RPL19 ILF3 MSN SYNCRIP NSUN2 LARS1 ERLIN2 PCBP2 HNRNPA1 BABAM2 HDAC2 LMNB1 EEF2 EEF1A2 KIF23 DSP SEC16A GCN1 PSMD7 RCN1
ELAVL1 PLIN3 HNRNPM SMARCA4 RRM2 RBBP5 TRIM21 CKAP5 TRIM27 HSPA1B SEPTIN7 SMARCE1 EPRS1 CCT3 PFN1 RPLP0 GTF3C3 ABRAXAS2 NPEPPS TPR BAZ1B TCOF1 SAMD1 ADAR TPM3
GTF2I INTS6 PKM CAND1 DHX15 KHSRP MAGED2 PBRM1 VIM HSPA5 NUP160
